Organism: Drosophila melanogaster
Source: Alliance of Genome Resources disease annotations
Evidence codes: IEA electronic annotation

Associated genes (1):
- rasp (rasp): implicated via orthology, IEA based on HHAT (Hsa), Hhat (Mmu)

Disease: chondrodysplasia-pseudohermaphroditism syndrome
A syndrome characterized by the clinical features of 46,XY complete gonadal dysgenesis in association with severe dwarfism with generalized chondrodysplasia.
Identifier: DOID:0060644
Synonyms: chondrodysplasia-disorder of sex development syndrome; chondrodysplasia pseudohermaphrodism syndrome; HHAT-RELATED CONDITION; Nivelon-Nivelon-Mabille syndrome; NNMS; pseudohermaphrodism and chondrodysplasia
Parent terms: is a syndrome; is a osteochondrodysplasia; is a 46, XY Disorders of Sex Development
